Relations of Homo sapiens HAUS7 in curated interaction databases, through Pathway Commons

HAUS7 interacts with ACOX3 (IntAct/BioGRID) [PMID 28514442]; ALG11 (IntAct/BioGRID) [PMID 26186194, 28514442, 33961781]; ALG14 (IntAct/BioGRID) [PMID 26186194, 28514442, 33961781]; ARFIP1 (BioGRID) [PMID 35271311]; ARIH1 (IntAct/BioGRID) [PMID 26186194, 28514442]; ASPM (BioGRID) [PMID 26186194, 33961781]; ATF4 (IntAct/BioGRID) [PMID 10688190, 16189514, 19447967]; AVPR2 (BioGRID) [PMID 33961781]; B3GAT3 (IntAct/BioGRID) [PMID 26186194, 28514442, 33961781]; C6orf141 (IntAct/BioGRID) [PMID 28514442, 33961781]; CDC16 (IntAct/BioGRID) [PMID 28514442, 33961781]; CDC5L (IntAct/BioGRID) [PMID 20467437]; CENPJ (IntAct/BioGRID) [PMID 26638075]; CEP104 (IntAct/BioGRID) [PMID 26638075]; CEP120 (IntAct/BioGRID) [PMID 26638075]; CEP128 (IntAct/BioGRID) [PMID 26638075]; CEP135 (IntAct/BioGRID) [PMID 26638075]; CEP162 (IntAct/BioGRID) [PMID 26638075]; CEP290 (IntAct/BioGRID) [PMID 26638075]; CEP44 (IntAct/BioGRID) [PMID 26638075]; CEP63 (IntAct/BioGRID) [PMID 26638075]; CEP89 (IntAct/BioGRID) [PMID 26638075]; CETN3 (BioGRID) [PMID 26186194]; CFAP184 (BioGRID) [PMID 33961781]; CFTR (IntAct) [PMID 36012204].
HAUS7 interacts with CHCHD2 (BioGRID) [PMID 24981860]; CKAP4 (IntAct/BioGRID) [PMID 26186194, 28514442]; CNOT9 (BioGRID) [PMID 29395067]; CNTRL (IntAct/BioGRID) [PMID 26638075]; COMTD1 (IntAct/BioGRID) [PMID 26186194, 28514442, 33961781]; DCTN1 (IntAct/BioGRID) [PMID 26638075]; DHX29 (BioGRID) [PMID 22939629]; DHX40 (BioGRID) [PMID 22939629]; DNA2 (IntAct/BioGRID) [PMID 28514442]; DNAJB6 (IntAct) [PMID 32814053]; DPPA3 (IntAct/BioGRID) [PMID 32296183]; DUSP16 (BioGRID) [PMID 33961781]; EGLN3 (BioGRID) [PMID 26972000]; EML3 (BioGRID) [PMID 30723163]; EPHA1 (IntAct/BioGRID) [PMID 28514442]; EXOC4 (BioGRID) [PMID 24981860]; FKRP (IntAct/BioGRID) [PMID 26186194, 28514442, 33961781]; FYN (BioGRID) [PMID 33961781]; GLCE (IntAct/BioGRID) [PMID 26186194, 28514442, 33961781]; GOLIM4 (IntAct/BioGRID) [PMID 26186194, 28514442, 33961781]; GP1BB (IntAct/BioGRID) [PMID 26186194, 28514442, 33961781]; GPR17 (BioGRID) [PMID 33961781]; GSTM1 (IntAct/BioGRID) [PMID 26186194, 28514442]; H2BC26 (BioGRID) [PMID 24981860]; HAUS1 (IntAct/DIP/BioGRID) [PMID 19369198, 20360068, 24981860, 25173975, 26186194, 28514442 and 1 more].
HAUS7 interacts with HAUS2 (IntAct/DIP/BioGRID) [PMID 19369198, 20360068, 23443559, 24981860, 25173975, 26186194 and 3 more]; HAUS3 (IntAct/DIP/BioGRID) [PMID 19369198, 24981860, 25173975, 26186194, 28514442, 33961781]; HAUS4 (IntAct/DIP/BioGRID) [PMID 19369198, 20360068, 24981860, 25173975, 26186194, 28514442 and 1 more]; HAUS5 (IntAct/DIP/BioGRID) [PMID 19369198, 24981860, 25173975, 26186194, 28514442, 33961781]; HAUS6 (IntAct/DIP/BioGRID) [PMID 19369198, 20360068, 24981860, 25173975, 26186194, 28514442 and 1 more]; HAUS8 (IntAct/DIP/BioGRID) [PMID 19369198, 24981860, 25173975, 26186194, 28514442, 33961781]; HSCB (IntAct/BioGRID) [PMID 28380382]; HTRA2 (IntAct) [PMID 32814053]; HTT (IntAct) [PMID 32814053]; IQCN (IntAct/BioGRID) [PMID 28514442, 33961781]; KLF11 (IntAct) [PMID 32814053]; KRT18 (BioGRID) [PMID 34079125]; KRT8 (BioGRID) [PMID 34079125]; LCA5 (IntAct/BioGRID) [PMID 26638075]; LEMD2 (IntAct/BioGRID) [PMID 26186194, 28514442, 33961781]; LINC01587 (BioGRID) [PMID 33961781]; LIPH (IntAct/BioGRID) [PMID 26186194, 28514442, 33961781]; LYPD4 (BioGRID) [PMID 33961781]; LYZL1 (BioGRID) [PMID 33961781]; MAGEA9 (BioGRID) [PMID 33961781]; MAGEA9B (BioGRID) [PMID 33961781]; MAP1LC3B (BioGRID) [PMID 33545068]; MAPRE3 (BioGRID) [PMID 34079125]; MED29 (IntAct) [PMID 15175163]; MED4 (IntAct/BioGRID) [PMID 25281560].
HAUS7 interacts with MKNK2 (IntAct/BioGRID) [PMID 26496610]; MKS1 (IntAct/BioGRID) [PMID 26638075]; MUL1 (IntAct/BioGRID) [PMID 26186194, 28514442, 33961781]; NDC80 (BioGRID) [PMID 34079125]; NDUFS1 (IntAct) [PMID 32814053]; NIN (IntAct/BioGRID) [PMID 26638075, 28718761]; NINL (IntAct/BioGRID) [PMID 26638075]; NPAS1 (BioGRID) [PMID 33961781]; NUP58 (IntAct) [PMID 32814053]; ODF2 (IntAct/BioGRID) [PMID 26638075]; OFD1 (IntAct/BioGRID) [PMID 26638075]; P2RY10 (BioGRID) [PMID 33961781]; PANK2 (IntAct) [PMID 32814053]; PCM1 (IntAct/BioGRID) [PMID 24981860, 26638075, 34079125]; PIP4P1 (BioGRID) [PMID 26186194, 33961781]; PLCB3 (BioGRID) [PMID 33961781]; PNKD (IntAct/BioGRID) [PMID 26186194, 28514442]; POC5 (IntAct/BioGRID) [PMID 26638075]; POLR2C (BioGRID) [PMID 34079125]; POMGNT1 (BioGRID) [PMID 26186194]; PRPH (IntAct) [PMID 32814053]; PUS7 (BioGRID) [PMID 33961781]; PXN (BioGRID) [PMID 34079125]; QKI (BioGRID) [PMID 33961781]; RBM7 (DIP) [PMID 19369198].
HAUS7 interacts with RET (BioGRID) [PMID 24981860, 26638075, 34079125]; RNF10 (BioGRID) [PMID 33961781]; RYBP (BioGRID) [PMID 33961781]; S100A2 (BioGRID) [PMID 33961781]; SASS6 (IntAct/BioGRID) [PMID 26638075]; SCCPDH (IntAct/BioGRID) [PMID 26186194, 28514442, 33961781]; SLC27A2 (IntAct/BioGRID) [PMID 26186194, 28514442, 33961781]; SPDL1 (IntAct/BioGRID) [PMID 26186194, 28514442, 33961781]; SPICE1 (IntAct/BioGRID) [PMID 24981860, 26638075]; SPRED1 (IntAct) [PMID 32814053]; SPRYD7 (IntAct/BioGRID) [PMID 26186194, 28514442, 33961781]; STIL (IntAct/BioGRID) [PMID 26638075]; TCEAL1 (IntAct/BioGRID) [PMID 26186194, 28514442]; TMEM126A (BioGRID) [PMID 33961781]; TPTE2 (BioGRID) [PMID 33961781]; TRAIP (HPRD) [PMID 11163772]; UCHL5 (BioGRID) [PMID 11163772]; VAMP8 (BioGRID) [PMID 26186194]; VTI1B (IntAct/BioGRID) [PMID 26186194, 28514442, 33961781]; XPO1 (BioGRID) [PMID 26673895]; XXYLT1 (IntAct/BioGRID) [PMID 28514442, 33961781]; YBX3 (DIP) [PMID 19369198].
HAUS7 is in a complex with HAUS1 (IntAct/CORUM) [PMID 14681455, 19427217, 30044976]; HAUS2 (IntAct/CORUM) [PMID 14681455, 19427217, 30044976]; HAUS3 (IntAct/CORUM) [PMID 14681455, 19427217, 30044976]; HAUS4 (IntAct) [PMID 14681455, 19427217, 30044976]; HAUS5 (IntAct/CORUM) [PMID 14681455, 19427217, 30044976]; HAUS6 (IntAct/CORUM) [PMID 14681455, 19427217, 30044976]; HAUS8 (IntAct/CORUM) [PMID 14681455, 19427217, 30044976].